# axitinib pharmacodynamics pathway

Organism: Homo sapiens
Source: Rat Genome Database Pathway Ontology annotations
Evidence codes: TAS traceable author statement

The pathway of axitinib-target interaction and of the biochemical or physiological responses to drug. Axitinib is a receptor tyrosine kinase inhibitor used in the treatment of renal cell carcinoma as well as other tumors. Axitinib is a selective second generation inhibitor of vascular endothelial growth factor receptors 1, 2 and 3. Genetic variations can cause differences in the response of the organism to the drug.

Genes annotated directly (3):
- FLT1 (fms related receptor tyrosine kinase 1): TAS PMID:22170007
- FLT4 (fms related receptor tyrosine kinase 4): TAS PMID:22170007
- KDR (kinase insert domain receptor): TAS PMID:22170007

Identifier: PW:0001125
Parent terms: is a axitinib drug pathway
